Organism: Caenorhabditis elegans
Source: WormBase phenotype annotations

Genes whose perturbation gives this phenotype (33):
- aos-1 (SUMO-activating enzyme subunit aos-1): (RNAi) WBPaper00005599
- bub-1 (Mitotic checkpoint serine/threonine-protein kinase bub-1): (RNAi) WBPaper00005599
- cdc-48.1 (Transitional endoplasmic reticulum ATPase homolog 1): (RNAi) WBPaper00029405
- cdc-48.2 (Transitional endoplasmic reticulum ATPase homolog 2): (RNAi) WBPaper00029405
- cdc-5L (Cell division cycle 5-like protein): (RNAi) WBPaper00005599
- cyb-2.1 (G2/mitotic-specific cyclin-B): (RNAi) WBPaper00005599
- cyb-2.2 (Cyclin N-terminal domain-containing protein): (RNAi) WBPaper00005599
- cye-1 (G1/S-specific cyclin-E): (RNAi) WBPaper00005599
- dli-1 (Dynein light intermediate chain): (RNAi) WBPaper00005599
- eftu-2 (Tr-type G domain-containing protein): (RNAi) WBPaper00005599
- glp-1 (glp-1/Notch intracellular domain): (RNAi) WBPaper00005599
- hmp-2 (Armadillo/beta-catenin-like repeat protein;Beta-catenin-like protein hmp-2): (RNAi) WBPaper00005599
- klp-16 (Kinesin motor domain-containing protein): (RNAi) WBPaper00005599
- knl-3 (Kinetochore NuLl): (RNAi) WBPaper00005599
- lig-1 (DNA ligase 1): (RNAi) WBPaper00005599
- lrr-1 (PIF1/LRR1 pleckstrin homology domain-containing protein): (RNAi) WBPaper00005599
- mcm-3 (DNA replication licensing factor MCM3): (RNAi) WBPaper00005599
- mcm-5 (DNA replication licensing factor mcm-5): (RNAi) WBPaper00005599
- mcm-6 (DNA replication licensing factor mcm-6): (RNAi) WBPaper00005599
- mfap-1 (Microfibrillar-associated protein 1): (RNAi) WBPaper00005599
- ndc-80 (Kinetochore protein ndc-80): (RNAi) WBPaper00005599
- pcn-1 (Proliferating cell nuclear antigen): (RNAi) WBPaper00005599
- pold-1 (DNA polymerase delta catalytic subunit): (RNAi) WBPaper00005599
- pri-1 (DNA primase small subunit): (RNAi) WBPaper00005599
- pri-2 (DNA primase large subunit): (RNAi) WBPaper00005599
- ran-3 (Regulator of chromosome condensation): (RNAi) WBPaper00005599
- rfc-3 (Replication factor C subunit 3): (RNAi) WBPaper00005599
- rpb-11 (putative DNA-directed RNA polymerase II subunit RPB11): (RNAi) WBPaper00005599
- rpn-9 (26S proteasome non-ATPase regulatory subunit 13): (RNAi) WBPaper00005599
- ruvb-2 (RuvB-like 2): (RNAi) WBPaper00005599
- smc-4 (Structural maintenance of chromosomes protein 4): (RNAi) WBPaper00005599
- T10B5.3 (Small-subunit processome Utp12 domain-containing protein;Utp12 domain-containing protein): (RNAi) WBPaper00005599
- wdr-20 (WD repeat-containing protein 20 homolog;WD_REPEATS_REGION domain-containing protein): (RNAi) WBPaper00005599

Phenotype: multiple cytoplasmic cavities early emb
Multiple vesicles, vacuoles, or cavities are seen during early embryogenesis.
Identifier: WBPhenotype:0001083
Parent terms: is a cytoplasmic morphology defective early emb
